# duodenal atresia

Organism: Rattus norvegicus
Source: Rat Genome Database disease ontology annotations
Evidence codes: ISO sequence orthology

An intestinal atresia that is characterized by congenital absence or complete closure of a portion of the lumen of the duodenum.

Genes annotated directly (8):
- Mycn (MYCN proto-oncogene, bHLH transcription factor): ISO from ClinVar PMID:25741868
- Fgfr2 (fibroblast growth factor receptor 2): ISO PMID:15185216; ISO from ClinVar PMID:25741868
- Kdm5c (lysine demethylase 5C): ISO from ClinVar PMID:25741868
- Med12 (mediator complex subunit 12): ISO from ClinVar PMID:25741868
- Gata6 (GATA binding protein 6): ISO from ClinVar PMID:25741868
- Glyr1 (glyoxylate reductase 1 homolog): ISO from ClinVar PMID:25741868
- Amer1 (APC membrane recruitment protein 1): ISO from ClinVar PMID:19079258
- Aldh1a2 (aldehyde dehydrogenase 1 family, member A2): ISO PMID:21492869 | severity, ISO PMID:23021139

Identifier: DOID:0080216
Synonyms: duodenal stenosis; familial duodenal atresia
Parent terms: is a intestinal atresia; is a duodenal obstruction
